Organism: Homo sapiens
Source: Rat Genome Database disease ontology annotations
Evidence codes: EXP inferred from experiment; IAGP association of genotype and phenotype; IDA direct assay; IEP expression pattern; ISO sequence orthology

Genes annotated directly (29):
- SLC34A1 (solute carrier family 34 member 1): IAGP from ClinVar PMID:16199547; IAGP from ClinVar PMID:17576681; IAGP from ClinVar PMID:25741868
- ABCC6 (ATP binding cassette subfamily C member 6): IAGP from ClinVar PMID:10811882
- F2 (coagulation factor II, thrombin): susceptibility, IAGP PMID:21067798
- COL4A4 (collagen type IV alpha 4 chain): IAGP from ClinVar PMID:12028435
- CD44 (CD44 molecule (IN blood group)): ISO PMID:16850024
- SLC3A1 (solute carrier family 3 member 1): IAGP from ClinVar PMID:18947684
- MGP (matrix Gla protein): ISO PMID:10460895
- COL2A1 (collagen type II alpha 1 chain): IAGP from ClinVar PMID:15895462
- IFNG (interferon gamma): ISO PMID:21514417
- AIRE (autoimmune regulator): IAGP from ClinVar PMID:25741868
- MPO (myeloperoxidase): IEP PMID:18022927
- EPHB4 (EPH receptor B4): IAGP from ClinVar PMID:25741868
- BGLAP (bone gamma-carboxyglutamate protein): ISO PMID:12674322
- AGXT (alanine--glyoxylate aminotransferase): IAGP from ClinVar PMID:10541294; IAGP from ClinVar PMID:10960483
- CLCN5 (Cl-/H+ antiporter 5): IAGP from ClinVar; IAGP from ClinVar PMID:24081861
- KCNJ1 (potassium inwardly rectifying channel subfamily J member 1): IAGP from ClinVar PMID:10611379
- GSTP1 (glutathione S-transferase pi 1): EXP from CTD PMID:24360074
- CLDN14 (claudin 14): EXP from CTD PMID:19561606
- CAT (catalase): EXP from CTD PMID:24360074
- SLC34A3 (solute carrier family 34 member 3): IAGP from ClinVar; IAGP from ClinVar PMID:16358214; IAGP from ClinVar PMID:24176905
- ATRX (ATRX chromatin remodeler): IAGP from ClinVar PMID:10632111
- SPP1 (secreted phosphoprotein 1): EXP from CTD PMID:10890885; IDA PMID:15954903; ISO PMID:16105024; 1 more
- SOD1 (superoxide dismutase 1): EXP from CTD PMID:24360074
- SLC25A25 (solute carrier family 25 member 25): IAGP from ClinVar
- CA2 (carbonic anhydrase 2): ISO PMID:10977795
- POMC (proopiomelanocortin): EXP from CTD PMID:1324751
- HOGA1 (4-hydroxy-2-oxoglutarate aldolase 1): IAGP from ClinVar PMID:21896830; IAGP from ClinVar PMID:25741868
- TRPM7 (transient receptor potential cation channel subfamily M member 7): EXP from CTD PMID:24291744
- ADAMTS2 (ADAM metallopeptidase with thrombospondin type 1 motif 2): IAGP from ClinVar PMID:25741868

Disease: Kidney Calculi
Stones in the KIDNEY, usually formed in the urine-collecting area of the kidney (KIDNEY PELVIS). Their sizes vary and most contains CALCIUM OXALATE.
Identifier: DOID:9002315
Synonyms: kidney calculus; Kidney Stone; Kidney Stones; Nephrolith; Renal Calculi; renal calculus
Parent terms: is a calcium oxalate nephrolithiasis; is a Urinary Calculi
